Organism: Danio rerio
Source: Gene Ontology annotations
Aspect: biological process
Evidence codes: IBA biological aspect of ancestor; IDA direct assay; IEA electronic annotation; IMP mutant phenotype

Genes annotated directly (2):
- cemip2 (cell migration inducing hyaluronidase 2): acts upstream of or within, IMP PMID:28118600 | involved in, IDA PMID:28118600
- gusb (glucuronidase, beta): involved in, IBA; IEA

Genes annotated directly: involved in, IBA (5):
hyal2a, hyal2b, hyal3, hyal4, si:dkey-72l14.3

GO term: hyaluronan catabolic process
The chemical reactions and pathways resulting in the breakdown of hyaluronan, the naturally occurring anionic form of hyaluronic acid. Hyaluronan is a type of non-sulfated glycosaminoglycan composed of the repeating disaccharide unit beta(1,4)-D-glucuronic acid-beta(1,3)-N-acetyl-D-glucosamine.
Identifier: GO:0030214
Synonyms: hyaluronan breakdown; hyaluronan catabolism; hyaluronan degradation
Parent terms: is a glycosaminoglycan catabolic process; is a hyaluronan metabolic process
